Transcription factor: FOXO4 (forkhead box O4)
Species: Homo sapiens
Database: ChEA3 tissue library, other lower GI
Content: genes co-expressed with the factor in samples of this tissue

Co-expressed genes (300):
OLFM1, SHC2, KLK1, TAX1BP3, ECM1, FAM53B, EFNB3, CCDC74B, KLK4, NLGN3, B4GALNT4, RTN4R, HEYL, CA11, SMO, CALB2, EMILIN3, MFAP2, CRMP1, ZNF362, C19orf48P, THAP11, IP6K2, TAB1, TUBA3E,
PRKACA, GALNT17, HSD11B2, GNL1, PIMREG, PTMS, FBLN7, LINGO1, TMEM119, TCN2, OAF, MXD4, ASB13, CCM2, ELK1, ELFN1, SDK2, NT5DC2, SLC1A4, TMSB15A, LRP3, CRABP2, TCF3, ATP1B2, TMEM198B,
CACNA1G, GPR143, RXRB, PTH1R, BRAT1, SMARCB1, MAGED4B, COL23A1, EBF4, CTSF, LIMD2, SLC67A1-AS, CMTM3, PCBP4, ZNF703, NEFM, TCEAL5, CTBP1, BRME1, SMPD4, MDK, PGAP3, SIX5, PCED1A, GINS2,
F10, FGD1, SEMA6C, NRG2, PROB1, ARFGAP1, PTTG1, BOK, UBAC1, GLI1, HYI, CACNB3, COL1A1, TMEM79, ADCY5, CPSF4, CNP, TSR2, LMF2, LRRC4B, PTOV1, CNOT3, STARD3, CDCA3, RCOR2,
SOX12, FAAP100, TNFSF12, TCF19, PAGR1, TMEM132C, MLF2, PRDX2, PAGE4, AKR7A2, USP20, AHDC1, MARCKSL1, DTX3, AP2A1, NELFB, NCDN, ADGRL1, RNF5, C11orf24, NDN, GAS6, SH3GL1, NRBP1, CDK16,
DLG4, PMEPA1, KRT17, SCRN2, CBLN1, CTDSP1, CYGB, NXN, PXMP2, OTUD5, PDZD4, LMO4, SCYL1, HHIPL1, CCDC102A, PSRC1, HRC, GTPBP6, CDKN3, FZD2, HACL2, RNF167, IQSEC2, CCDC106, COL26A1,
MOCS1, TCEA2, C1QTNF2, STMN3, CNTFR, ISLR, CCDC71, CDC42EP2, TRMT2A, CDCA4, BAX, ZNF358, ZFYVE27, MDGA1, PYCARD, RBP7, PRCC, NOC2L, APEX1, PLOD1, CDK4, ZBTB17, RASL12, MXD3, KCNIP1,
NUMBL, TK1, ASMTL, CPSF1, SAT2, BAP1, DUSP15, WBP1, FZR1, CPZ, ROGDI, PNKP, EFEMP2, HIC1, MAGEL2, CIZ1, ADAMTS10, UBE2T, GGT7, CNIH2, TMEM59L, TNFRSF18, ACTR1B, BTBD2, CCDC28B,
HMGB2, ADAMTS7, ZFYVE21, SLC25A6, ATXN7L2, MRFAP1, E2F1, ATAT1, P3H3, TSPAN9, DPP6, HSPA12B, RPL7P54, CLEC11A, KIFC1, KEAP1, USP11, FAHD2B, SIVA1, SGSH, UBE2C, LHPP, KLHL22, WDR5, SLC16A8,
CSK, REEP4, RTL5, DGCR6, STX5, SEZ6L2, RTCB, FAH, B3GNT9, RP11-134F2.7, ENO3, VMO1, ZNF511, AGPAT1, CPNE1, EFS, H1-0, TSR3, KLHDC8B, MAGED2, PPP1R37, OSBPL5, SAMD1, DBN1, RUSC1,
EIF3FP1, FHIP2B, DDAH2, TRIM28, RAB11B, CUL7, ERF, FKBP8, MARVELD1, R3HCC1, ANKRD13B, XRCC1, NLRX1, OBSL1, HGH1, ZNF428, PTK7, POU2AF3, PHF1, GNRH2, RARA, CAMKK2, MAP1LC3A, GIT1, PHYHIP,
PEMT, DCTN2, RP11-434D2.9, SCAF1, BRF2, RGL2, RHOT2, HOXA10, DAZAP1, FNDC5, KIF26A, ING4, PABPN1, MEPCE, SP2, CYP4F22, RAB5C, ATP6V1G2-DDX39B, RAB34, CDC42EP4, SF3B4, SNHG32, ZBTB7A, PRADC1, GSTM5
